# congenital disorder of glycosylation type II

Organism: Caenorhabditis elegans
Source: Alliance of Genome Resources disease annotations
Evidence codes: IEA electronic annotation

A congenital disorder of glycosylation that involves malfunctioning trimming or processing of the protein-bound oligosaccharide chain.

Associated genes (6):
- nstp-10 (GDP-fucose transporter;Sugar phosphate transporter domain-containing protein): implicated via orthology, IEA based on Gfr (Dme)
- nstp-9 (Sugar phosphate transporter domain-containing protein): implicated via orthology, IEA based on Gfr (Dme)
- syx-5 (Putative syntaxin-5): implicated via orthology, IEA based on STX5 (Hsa)
- uggt-1 (UDP-Glucose Glycoprotein glucosylTransferase): implicated via orthology, IEA based on UGGT1 (Hsa)
- uggt-2 (UDP-glucose:Glycoprotein Glucosyltransferase): implicated via orthology, IEA based on UGGT1 (Hsa)
- Y54F10AL.1 (GDT1 family protein): implicated via orthology, IEA based on GDT1 (Sce)

Further genes annotated to more specific terms (29):
bre-4 C42C1.19 cee-1 cogc-1 cogc-2 cogc-3 cogc-4 cogc-5 cogc-6 cogc-8 ctns-1 F09E5.11 F47B8.10 gly-20 gly-4 mogs-1 nstp-3 nstp-5 nstp-6 nstp-7 nstp-8 srf-3 T14B4.3 ugtp-1 vha-19
vha-20 ZC506.1 zipt-15 zipt-16

Identifier: DOID:0050571
Synonyms: CDG II; CDGII; congenital disorder of glycosylation type 2
Parent terms: is a congenital disorder of glycosylation
Child terms with annotated genes: congenital disorder of glycosylation type IIbb (1); congenital disorder of glycosylation type IIr (2); congenital disorder of glycosylation type IIt (1); congenital disorder of glycosylation type IIv (1); congenital disorder of glycosylation type IIw (2); congenital disorder of glycosylation type IIy (1); congenital disorder of glycosylation type IIa (1); congenital disorder of glycosylation type IIb (1); congenital disorder of glycosylation type IIc (2); congenital disorder of glycosylation type IId (1); congenital disorder of glycosylation type IIf (1); congenital disorder of glycosylation type IIg (1); congenital disorder of glycosylation type IIh (1); congenital disorder of glycosylation type IIi (1); congenital disorder of glycosylation type IIj (2); congenital disorder of glycosylation type IIk (1); congenital disorder of glycosylation type IIl (1); congenital disorder of glycosylation type IIm (6); congenital disorder of glycosylation type IIn (2); congenital disorder of glycosylation type IIp (1); congenital disorder of glycosylation type IIq (1); immunodeficiency 47 (1)
